EML5 (Homo sapiens): relations recorded in MSigDB transcription factor motif sets

EML5 has its expression controlled by EGR1; EGR2; EGR3; MYOD1; TCF3.